Organism: Homo sapiens
Source: ChEA3 tissue library, osteoblast
Content: genes co-expressed with the factor in samples of this tissue

Co-expressed genes (300):
EXOSC9, TDP1, PARP2, TRAIP, RAD54B, NUP107, CEP72, RFC3, CDC7, GINS3, MASTL, RAD18, MSH2, MTFR2, ZWINT, CCDC138, H2AZ1, PRIM1, BLM, DSN1, POLE2, LIN9, MELK, STMN1, MAD2L1,
HMGN2, POC5, FANCI, JPT1, DNA2, POLA2, GINS2, ASF1B, CDK2, HROB, DIPK1B, DNAJC9, AURKB, SACK1D, TEDC2, NUP54, CDC25C, CDCA7, CDC25A, RAD54L, RFC5, DEPDC1B, FANCD2, CSE1L, HELLS,
SLBP, BUB1, MYBL2, MTBP, CDC45, CENPU, NOL11, RECQL4, CDCA5, BORA, CHRNA5, KIF22, RRM1, TTK, KIF2C, SLC25A10, NEIL3, NDC1, RAD51, SOX15, NCAPH, FANCB, MCM3, PCNA, RBMX,
EXOSC2, NOP56, ZWILCH, NCAPH2, RACGAP1, UMPS, RBBP7, POLE3, RRM2, HAUS8, EME1, FIRRM, NUF2, E2F1, SRSF3, FBXO5, ECT2, CCNB2, RAD51AP1, ATRIP, PPP2CA, CHAF1B, APOBEC3B, SAAL1, NUDT21,
UBE2C, ZGRF1, SF3A3, TMPO, ACTL6A, WRAP53, CDK1, CIP2A, CCNA2, TYMS, POLD3, C1QL4, HSPA14, TRIP13, CDCA8, BUB3, ABI3, TCOF1, WDHD1, CDCA3, KIF4A, BIRC5, RFC2, ATAD5, NUSAP1,
PKN3, CSTF2, DEPDC1, TIMELESS, FANCG, SKA3, TUBB4B, BUB1B, E2F2, ARL6IP6, ERCC6L, RANBP1, SLF1, CHEK1, STIL, CKAP2L, C5orf34, ATAD2, MCM7, SGO1, NEK2, HMCES, GINS4, ADAM11, TUBA5P,
CDC6, EMID1, FEN1, HASPIN, ORC1, CCT2, LIG1, TROAP, RMI2, KIF15, WDR76, HSF2, RFWD3, KPNA2, NDC80, H2AX, MAD2L2, SUV39H2, DHRS11, CENPO, SNRNP40, ANKRD18B, RAE1, KCNG3, PA2G4,
GINS1, NGDN, NUP85, DDIAS, POLD1, TPX2, CCNB1, GMNN, SNRNP25, CDC20, MYO5C, PM20D2, CCT5, DHFRP1, NUP155, TSEN54, TCP1, XRCC6, BRIP1, MGME1, KLHL23, UTP18, KIF24, TUBA1B, CENPK,
RRP36, DBF4, IQCC, NUP93, CCDC77, POC1A, SRSF7, TFAM, H2AZ2, MCMBP, NSMCE4A, PBK, THOP1, WDR62, DHRS13, AURKA, TACC3, XRCC5, PDXP, CDC23, EMG1, GPR3, IDH3B, CENPP, VDAC3,
CYRIB, UBA2, DLGAP5, CKS1B, DHFR, SPAG5, LRR1, KIFC1, PLK4, TOE1, RHEBL1, PPAT, HDAC3, RNASEH2A, EXO1, ILKAP, FANCL, CDK5RAP1, KDM4D, NIF3L1, KNSTRN, NIP7, HAUS5, COPS3, PTMA,
KIF18A, EZH2, NUP88, DONSON, HMBS, HJURP, DTL, CPSF3, CYP4F2, PIMREG, LRRC45, PMF1, RAN, PRMT5, ILF2, NXT1, CDCA4, PARPBP, SAE1, SNRPB, CDT1, DYNC2I2, VRK1, RFC4, MCM10,
FBXO43, MSH6, MCM2, CTSV, PGBD1, MCM4, GMPS, PKMYT1, RIBC2, PRC1, EMC8, HMGB1, HERC5, CCHCR1, SFMBT1, MRM3, GTSE1, IPO5P1, TEDC1, PAFAH1B3, ARHGAP19, BUD13, ALYREF, TMSB10, MYCBP

Transcription factor: ZNF530 (zinc finger protein 530)
